Organism: Homo sapiens
Source: miEAA, GO Annotations mature

microRNAs (2):
hsa-miR-182-5p, hsa-miR-145-5p

microRNA set: negative regulation of vascular associated smooth muscle cell dedifferentiation (GO:1905175)
